Organism: Drosophila melanogaster
Source: Gene Ontology annotations
Aspect: molecular function
Further genes annotated only to more specific terms: 1056
Evidence codes: IEA electronic annotation; IKR key residues

Genes annotated directly: enables, IEA (227):
CG17681, SRPK, Sk1, Doa, CG6550, Ask1, CG10177, Pi3K59F, Pkc53E, lok, Naa40, CG12069, Prp4k, Gnpnat, ball, aurA, CG7094, Pask, Pk34A, Sms, nmo, lic, fwd, Tlk, Pka-C3,
S6k, Pak3, Acat2, KP78b, Sk2, Eip63E, Pvr, Pdk, Cdk12, png, Atat, PIG-N, CG6345, CG8173, CHKov1, SecS, Ack-like, CG3277, Hipk, otk, Atac2, Naa20B, Dlg5, CG2577, Aduk,
AMPKalpha, ksr, Slik, Vps15, SpdS, Btk, niki, Mekk1, FASN2, Dgkepsilon, Mos, CaMKI, CG9222, aux, CG6790, CaMKII, Cerk, Mps1, Pitslre, CG42366, wts, FASN3, CG17698, Drl-2, Pi3K68D,
Tie, lace, Cdk4, slpr, CG12560, Rok, CG4338, Tnks, Srpk79D, Mnat9, bt, Ire1, msn, Ret, CG11811, hep, par-1, Mulk, Pkcdelta, S6kII, KP78a, Fak, dlg1, CG10621, CG6650,
Pka-C2, Lrrk, Pkn, mTor, JIL-1, sff, gish, PEK, PIP5K59B, PIP4K, Dyrk2, Bub1, Strn-Mlck, Abl, pyd, Set8, CG7236, PKD, ninaC, CG5783, CG6800, Dsor1, Csk, Alk, Mtpbeta,
CG4907, Tcs5, Pkc98E, grp, CG34384, sti, dop, Pi4KIIalpha, CG4945, RabGGTa, PhKgamma, Naa20A, Src42A, Dgk, Cdk9, CG4839, pll, Pi3K92E, Tpt, Snrk, CG31730, Pak, Pdk1, Mettl5, Sik3,
MAPk-Ak2, CG32163, FER, CG3021, Sik2, drl, gpp, CG1227, Cdc2rk, wnd, yip2, sqa, Gcat, CG5342, Takl2, for, Lkb1, CkIIalpha, Pi4KIIIalpha, nonC, gwl, tkv, Glyat, Cdk2, AgmNAT,
metro, babo, CASK, Gprk1, CG9962, aPKC, FASN1, AANATL3, bsd, Mkk4, Gcn2, Lk6, CkIalpha, CG31140, CG12147, Src64B, Nuak, Naa30A, Gmppb, Naa30B, Fnta, mnb, CG8565, CG32944, sgg,
vari, Tssk, bsk, sax, Egfr, CG13978, Eph, beg, trc, cdi, put, Atg1, vnc, CG15628, Dpck, BubR1, Gcn5, Ppat-Dpck, temp, rdgA, CG4210, Cdk7, Akt, dco, sdt,
CG4629, Nek2

Shown not to apply (4):
- Qtzl (Quetzalcoatl): enables, IKR PMID:20534482
- CG8298 (uncharacterized protein)
- mri (mrityu): enables, IKR PMID:16545593
- CG1271 (uncharacterized protein): enables, IKR PMID:16545593

GO term: transferase activity
Catalysis of the transfer of a group, e.g. a methyl group, glycosyl group, acyl group, phosphorus-containing, or other groups, from one compound (generally regarded as the donor) to another compound (generally regarded as the acceptor). Transferase is the systematic name for any enzyme of EC class 2.
Identifier: GO:0016740
Parent terms: is a catalytic activity
Child terms with annotated genes: transferase activity, transferring one-carbon groups (137); transketolase or transaldolase activity (3); acyltransferase activity (396); glycosyltransferase activity (175); transferase activity, transferring alkyl or aryl (other than methyl) groups (67); transferase activity, transferring nitrogenous groups (19); transferase activity, transferring phosphorus-containing groups (457); transferase activity, transferring sulphur-containing groups (31); selenotransferase activity (1); molybdopterin molybdotransferase activity (1); microtubule plus end polymerase activity (1); cholesterol-protein transferase activity (1); tRNA 5-taurinomethyluridine synthase activity (1)
